MP_ABNORMAL_CORNEA_STROMA_MORPHOLOGY
Mus musculus, MSigDB 2026.2.Mm, Mammalian Phenotype Ontology

any structural anomaly of the lamellated connective tissue of the cornea between the Bowman and Descemet membranes

Exact source: MP:0005300

Members (38):
Awat2, B3gnt7, Bmal1, Chst5, Chuk, Col5a2, Col8a1, Col8a2, Csgalnact1, Ctnnb1, Dpt, Foxe3, Grip1, Gsdma3, Kat14, Kera, Lgr4, Lmx1b, Lum, Man2b1, Map3k1, Mcph1, Msx2, Pax6, Plg,
Pltp, Ppip5k2, Psap, Pxdn, Rxra, Sirt6, Slc4a11, Spns2, Tgfa, Tgfb2, Tgfbi, Zeb1, Zfp469
